CHKA
Homo sapiens, miEAA, NPInter precursor

microRNAs (3):
hsa-mir-181c, hsa-mir-181d, hsa-mir-30c-1
